Organism: Homo sapiens
Source: Harmonizome dataset GeneRIF Biological Term Annotations
Set type: biological term
Association: gene-biological term associations from literature-supported statements describing functions of genes
Measurement: association by literature curation

Genes (9):
NFKB1, NOS3, NFE2L2, PIK3CA, MMP2, VEGFA, BECN1, HMOX1, CXCL8

Set: eahy926
